# head bend angle decreased

Organism: Caenorhabditis elegans
Source: WormBase phenotype annotations

Animals exhibit a decrease in the extent of the maximum flex of the most anterior portion of the animal compared to control animals.

Genes whose perturbation gives this phenotype (18):
- daf-3 (Smad protein daf-3): (allele) WBPaper00043908
- gpc-1 (Guanine nucleotide-binding protein subunit gamma): (allele) WBPaper00043908
- npr-8 (G-protein coupled receptors family 1 profile domain-containing protein;putative G-protein coupled receptor npr-8): (allele) WBPaper00043908
- egl-44 (TEA domain-containing protein;Transcription enhancer factor-like protein egl-44): (allele) WBPaper00043908
- flp-28 (FMRF-Like Peptide): (allele) WBPaper00043908
- gpa-16 (Guanine nucleotide-binding protein alpha-16 subunit): (allele) WBPaper00043908
- egl-37: (allele) WBPaper00043908
- unc-89 (Muscle M-line assembly protein unc-89): (allele) WBPaper00043908
- ckr-1 (G-protein coupled receptors family 1 profile domain-containing protein): (allele) WBPaper00062141
- npr-9 (Galanin-like G-protein coupled receptor npr-9): (allele) WBPaper00043908
- delm-1 (DEgenerin Linked to Mechanosensation): (allele) WBPaper00043908
- gar-2 (G-protein coupled receptors family 1 profile domain-containing protein;Muscarinic acetylcholine receptor gar-2): (allele) WBPaper00043908
- npr-12 (G-protein coupled receptors family 1 profile domain-containing protein): (allele) WBPaper00043908
- flp-10 (FMRF-Like Peptide): (allele) WBPaper00043908
- ins-22 (putative insulin-like peptide alpha-type 2): (allele) WBPaper00043908
- unc-44 (AO66 ankyrin;Ankyrin-2;Trans-sialidase;UNC-44;ZU5 domain-containing protein): (allele) WBPaper00043908
- flp-33 (FMRF-Like Peptide): (allele) WBPaper00043908
- W07E11.1 (glutamate synthase (NADH)): (allele) WBPaper00043908

Identifier: WBPhenotype:0002285
Parent terms: is a head bend angle variant
